microtubule stabilizing activity
Sus scrofa, Gene Ontology annotations

A protein-containing complex stabilizing activity that prevents dissociation of microtubules.

Identifier: GO:0140778
Parent terms: is a protein-containing complex stabilizing activity
Aspect: molecular function
Evidence codes: IBA biological aspect of ancestor; IEA electronic annotation

Genes annotated directly (4):
- LIMA1 (LIM domain and actin binding 1): enables, IEA
- MAP7D2 (MAP7 domain containing 2): enables, IEA
- MAP4 (microtubule associated protein 4): enables, IBA
- MAP2 (microtubule associated protein 2): enables, IBA
